Organism: Homo sapiens
Source: Harmonizome dataset dbGAP Gene-Trait Associations
Set type: trait
Association: gene-trait associations curated from genetic association studies
Measurement: genetic association by data aggregation from genome-wide association and other genetic association studies

Genes (57):
LRRTM4 SNRPN ADGRB3 CNGB1 RHBDD1 TMEM181 OXR1 UBA6 GNRHR GABBR2 MAML2 OR52L1 RETSAT COBLL1 PLAUR NRXN3 PRRC2C RPA1 RIMS2 FKBP14 PLEKHA8 DGKB GNE PARVA CASC2
TTC7B SYT6 CYYR1 HPCAL4 AARS2 C2CD2 ITGB3 BMERB1 MYO5B SFXN4 PAG1 DIAPH3 PTPRD SEPHS1 NPAS3 KIAA0825 DRC5 YPEL2 GNB1L CDH13 PRKN GPRIN3 INSC TINAG RNF220
ODF2L LPCAT1 PDE10A FBN3 EDIL3 CACNA1E GNB1

Gene list: Forced Expiratory Volume
Measure of the maximum amount of air that can be expelled in a given number of seconds during a FORCED VITAL CAPACITY determination . It is usually given as FEV followed by a subscript indicating the number of seconds over which the measurement is made, although it is sometimes given as a percentage of forced vital capacity. (Experimental Factor Ontology, EFO_0004314)
